Gene list: PMC10363146-41598 2023 38681 MOESM1 ESM.pdf-409-ZNF98 ZNF98
Species: Homo sapiens
Database: Enrichr library Rummagene transcription factors
Study: PMC10363146
Set type: gene sets mined from supplementary tables of open-access papers
Resource: https://rummagene.com/

Genes (20):
ADRA1B, CDIN1, DNAJC10, EBF3, FATE1, GAS2L3, GCLC, GDF6, GLO1, HCN2, IBTK, INTS7, LRRC1, PLEKHA2, RPL7L1, SLC29A1, TMEM147, TTC17, UCHL5, ZC3H8
